Organism: Homo sapiens
Source: Harmonizome dataset DISEASES Text-mining Gene-Disease Association Evidence Scores
Set type: disease
Association: gene-disease associations from automated text-mining of biomedical literature
Measurement: association by text-mining

Genes (723):
CD5, CD38, IGH, IGHV5-51, CD19, TCL1A, CD52, CD22, TP53, CD79B, ATM, SLC35B2, ACP3, IGHV3-21, CD40, ITGAE, CD40LG, IGHV1-69, SYK, IGHV4-39, IGHV3-9, CLLU1, BCL3, CCND1, BTK,
IL2, CDA, IFNA1, IGHV4-34, CD4, ITGAX, CD37, DLEU2L, BCL2, BCR, B2M, BAX, IGKV2-30, IGHJ6, ADA, IL2RA, ATR, IGKV1-39, AICDA, SIGLEC10, NOTCH1, IL4, COLEC10, CD7, BCL2L1,
CXCL12, ROR1, B3GAT1, DCK, CD27, XIAP, BCL6, ANXA5, CD79A, CD80, FMOD, IFNA2, IGHJ3, DLEU1, ZAP70, TNF, AKT1, ADAM29, TNFSF13B, CD200, BIRC3, MTCP1, CD34, FCMR, PAX5,
BCL2L11, LYN, NT5E, CD72, NCAM1, HCLS1, MDM2, CLEC12A, PNP, CCR7, ICAM1, STAT3, IRF4, FUT4, BCL11A, CSF2, CD33, ITGAL, IGHV4-59, CXCR5, SOX11, HLA-G, IGHV3-7, LEF1, CD2,
PTPRC, CASP3, LCK, TCL1B, RB1, BCL11B, SP140, CD86, CCND2, ITGAM, TLR9, FCRL1, TK1, CD74, SPRYD7, CD44, IGLJ2, CCL19, MNDA, IGHJ5, IGKV1-5, CD160, TNFSF10, IPO4, CASP8,
ARHGAP20, IGKV1D-42, RFC1, HRAS, IGHV1-8, IBTK, TRAC, MCL1, MS4A1, SLITRK1, REL, CD69, DGUOK, PAX2, CDR2, DNTT, CD70, OAT, CFAP90, IGKV3-20, CHL1, FCRL5, SEPTIN10, ITGA4, CD58,
CD9, PDE7B, FCER2, CD24, LPL, PLEKHA2, CXCL13, NOTCH2, NOTCH2NLA, CD8B, IGHV3-74, USP32, ACOXL, CARS1, CCND3, MIR223, TFRC, BIRC5, GZMB, CDK9, STAT1, SF3B1, PDE3B, PDE4A, PDE7A,
HLA-C, IGHJ4, SELL, KCNRG, DAPK1, WNT16, MRO, SLC29A2, ABCB1, ABCB4, IL6, PARP1, CDKN1B, FCRL2, YPEL5, TLR7, BLNK, NDUFAB1, MYD88, CCL4, IGHV1-18, IGKJ2, IGKJ1, IGHV2-5, IFNA10,
BST1, POT1, PRDM1, FMNL1, BMF, CD59, SEMA4D, OCA2, SLC29A1, MRPL50, AGPAT4, IGHV3-72, IGHV3-48, IGKV3-11, DPH7, PIK3CD, BCL2A1, HLA-A, AGO2, CHST9, IL10, FGF2, HDAC9, PHYH, SETDB2,
CCL21, PRKDC, FCRL6, PRAME, RAI2, CDK7, CDR1, CDKN2A, PCGF6, EFNA4, CCL3, FASLG, ANKRD34B, TRBV2, CASP9, CD6, VCAM1, C11orf21, TNFRSF1A, OGFOD1, ITGA5, NT5C2, CD55, USE1, JUN,
NIBAN3, H2AC6, HACD4, TNFRSF13C, P2RX7, FLT3, JAK2, CD247, BTG4, IGLV7-43, TNFSF8, OSBPL3, ZFYVE19, RELA, TNFRSF10A, PLXNB1, SRC, GRB2, HMMR, NPTXR, TRAF1, CXCR4, TYRO3, LSP1, ALPG,
ALPP, IL3, ALPL, IPCEF1, RELB, GALNT11, GUCY1B2, NUP155, MIR19A, FXYD5, FN1, H2AX, APAF1, DOCK10, ACP5, TRAF5, FSTL3, IGHV3-64, MIR17, FOXP3, PRKAG1, PEG10, PDLIM7, PKHD1L1, PPP2R5C,
CRY1, ENTPD2, ARHGAP27, ARHGAP23, JAK3, MARCKSL1, OARD1, CDK4, PIDD1, CXCR3, PDE1B, DEK, C6orf15, N4BP2, GRAMD1B, C1RL, ICAM2, VEGFA, CALM1, CXCL9, CD276, WNT9A, BIRC2, IGHV3-11, ZMAT4,
ZNF101, DIABLO, PTPA, ARHGAP12, TGFB1, IL1B, SBF1, MAP3K20, EIF2AK3, BCL7C, FOS, EPO, FCRL3, ST13, RCBTB1, PIM2, BKGD, MTOR, CD1D, ANGPT2, ALB, IGLJ3, PHLPP1, ANXA1, PIBF1,
PRF1, FLT1, CARD11, PTGR2, IGLV1-44, CDK2, IL1A, CDC42EP3, TMEM176A, VENTX, EEF2, DOK1, SH2D1A, DPF3, TRAF3, AKAP17A, WNT3, LHX1, NFKBIA, IL2RB, FUCA2, TARP, FCRL4, TRIM8, IL21,
TXN, LAG3, BRWD3, NSA2, NFKBIE, MIR21, VAV1, IL3RA, PTPRJ, SLC3A2, RACGAP1, HBA1, FER1L4, PIGA, ARHGAP25, HIVEP1, TIA1, CCDC50, CMBL, IL7, BCL10, TRIM13, ETV5, PRAP1, BIRC7,
S1PR1, MYC, CD83, PDIA6, CSF3, HBA2, FARP2, SYNJ2, FBXW10, SMG6, H2AC7, H2AC14, KLRK1, H1-2, H2AZ2, SERPINI2, H2AB2, H2AB1, MACROH2A2, H2AC12, H2AJ, ARHGAP19, H2AC17, IFNA21, CD84,
IL15, NFKBID, MYBL1, H2AC4, H2AC8, ATG2B, CFLAR, FOXP1, TUG1, FADD, IGLV3-21, THRAP3, H2AC11, ZHX2, PREB, AIFM1, ITGA3, HPX, MALT1, PCNA, XCL2, TBX21, GNGT2, POU3F1, IFNA17,
RPA2, IGHV3-30, SEMG1, ALK, HSP90AA1, U2AF1, LPO, CD81, CD68, PDE4B, RAD51, LTA, GUSB, SDC1, FCGR3A, PMAIP1, MIR222, TP53I3, GMIP, THPO, RCC1, BCL2L12, TMEM176B, MACROH2A1, GALNT16,
ZNF280B, APRT, CILK1, ABI3, REM1, NAAA, ADK, ZBTB4, MS4A8, IGHD3-10, XBP1, FCGR1A, IL2RG, SUSD2, LYZ, CD8A, COX6B1, FOLR3, STAT5B, FCRLA, BAG1, FUCA1, MTERF1, CHST8, ARHGAP32,
MAF, TIGAR, ARHGAP22, ABL1, ARHGAP17, NFKB2, ZRSR2, CD180, MS4A4A, TERT, GADD45A, CD48, CARD6, WNT5B, JAK1, RAB11B, GSTA3, NR3C1, GSTA2, KLRC4, P4HB, GSTA4, CARTPT, CDKN1A, GADD45B,
DMRT2, ARHGAP9, BBC3, LILRA4, TNFSF18, GSTA1, MKI67, COBLL1, YARS1, ULBP1, DPH5, MMP9, MARCKS, CD28, CCR6, ACOX3, TNFRSF18, TOP1, CR1, CRNN, DCTD, WNT10A, PANX3, CCR5, BIRC8,
DPP7, TNFAIP3, ICAM3, IFNGR2, CFAP20, FGR, IGHA1, SRGAP1, DROSHA, LAMP1, PIK3IP1, ULBP2, HLA-DRB1, PLD1, MICA, SOX14, LCP2, CDC42, MYCN, MPO, RAC3, COX7B, CMC4, SESN1, SULF2,
CD244, ANAPC1, IGLV1-50, BID, RAC1, RAD51D, SERBP1, DVL2, CHPT1, SCX, NFAT5, STAT6, PPP2R5E, IGLV1-36, RASSF7, MAPK1, RNASEH2A, PLEK, PLCG2, RAB1A, IFNB1, AXL, COX6C, RASSF3, ARHGAP24,
TNFSF9, POU2AF1, ZBTB25, CXCL8, ENC1, CTLA4, RPS6KB1, JAG2, MIR107, PTEN, RAD51AP1, MTAP, PIM3, TRIM37, PDE8A, INSIG1, FAM20C, CAND2, CTRC, RIN3, ICOSLG, FOXN3, DACT3, CT45A1, IFITM1,
MSH5, GYPE, PIAS3, CXCR2, TPP1, BTLA, IGHV1-2, GPRC5A, IPO5, GNG8, MYBL2, PLIN3, INTU, SH2B3, CTF1, KAT6A, ELL2, FBXW7, NCR1, PLCG1, ACP4, NPAT, PPARGC1B, MLH1, CHEK2,
SULF1, MAP3K5, CYGB, IFNGR1, ZEB2, CSN2, TAL1, GCAT, MSMB, ETV6, PTPRT, ETS1, OSM, ERVW-1, OSTC, HAVCR1, HSPA9, CXXC5, PTHLH, GEMIN4, COLQ, TNFRSF14, HES1, RAD52, DUOXA1,
MYB, PMS1, JAM3, GLI3, SEPTIN9, SYN2, CNTN1, CXCL2, C1QBP, FAS, MSH3, CR2, FSCN3, DKK1, ACP2, GLI2, CXCR1, CSF2RA, ASXL1, MSH2, GAPDH, SLC5A8, PTER, CD1A, FSCN2,
GZMK, NOX5, SEBOX, GPR176, IARS1, ETS2, TET2, SYN3, KLRD1, NUPR1, SHMT1, MARK2, MVP, MIB1, CIITA, F8, NPTN, APEH, FSCN1, ERBB4, NGF, RORA, GRM1

Gene list: chronic lymphocytic leukemia
A lymphoblastic leukemia characterized by over production of B-cells and their accumulation in bone marrow and blood. (Human Disease Ontology, DOID_1040)
